Organism: Homo sapiens
Source: Gene Ontology annotations
Aspect: molecular function
Evidence codes: IDA direct assay

Genes annotated directly (1):
- PSAP (prosaposin): enables, IDA PMID:1454804

GO term: ganglioside GP1c binding
Binding to ganglioside GP1c.
Identifier: GO:1905577
Parent terms: is a carboxylic acid binding; is a ganglioside binding
